Gene list: intermediate stratum of r5Tr
Species: Mus musculus (genes given as human orthologs)
Database: Harmonizome dataset Allen Brain Atlas Adult Mouse Brain Tissue Gene Expression Profiles
Set type: tissue
Association: gene-tissue associations by differential expression of gene across tissues
Measurement: gene expression by in situ hybridization

High expression (395):
ACAD11, DIS3, GMPR, CHAT, TYW2, PIGO, TMEM102, TTI2, NSD1, CD109, CEP290, GLIS2, QTRT2, DDX52, TMEM81, SFTPC, SEC14L4, RUVBL2, ARB2A, ZBTB25, TMEM86B, FMO3, EPHB2, ADAM23, TREX2,
CCDC68, PCSK7, UBR1, GPR107, WDR7, KRT13, LRRC61, DDX51, SAXO6, HDX, SPDYA, FBXO7, NOD1, JAKMIP2, LSM3, SMAD6, BTBD2, N4BP2, PPL, UBE2R2, LYSMD1, OR13G1, RNF223, MPLKIP, MS4A5,
TMEM87A, LOC390937, SS18L2, PHF6, ZGRF1, BEND6, TRIM72, ZDHHC1, P2RY2, MRGPRF, MTPAP, ZSCAN22, NUP54, SYT3, SLC27A2, PHOX2B, SCAMP1, KCNQ4, SCGB3A1, TEKT5, CEP250, GP6, APMAP, PSTK, OOEP,
URB2, EPC2, TMEM25, GPC2, FBXO5, AOC2, FERMT3, BRI3, GPATCH11, POMT1, TRADD, SLC7A7, GGA3, ARL4C, TRAPPC12, TNNI1, MUC5B, ZNF502, KCNJ1, PPIG, DSC1, RGP1, SEC31A, ZMYM1, TIMM9,
LARP7, HIKESHI, SALL4, SYNCRIP, BABAM1, DTWD2, DOK3, CA1, NAALADL1, ASB14, CMPK2, RECQL, EHMT2, TMEM260, KLF8, CRYGB, CD151, STAR, CELSR2, ORC1, SIX6, TATDN1, AKTIP, TGM1, FLNC,
PUS7L, STK31, KNOP1, MOGS, DPCD, NR1H2, BRICD5, HSPB2, CAND1, FDXR, FAM120B, BBS2, PRMT1, ABCB9, COL14A1, PAX8, CREB3L2, TTC33, NKRF, FTSJ1, HOXC10, GLS2, SLC37A4, GSTM3, MIEN1,
PFN3, DCP2, MAPK8IP1, MUTYH, TNK2, C1orf159, CRYGN, CPN2, WDR5B, CYB5R2, TMEM80, TRAF1, SURF2, THEM6, SENP5, YTHDF3, EPM2A, LRRC75B, INO80D, AGPS, CYP2U1, DCUN1D4, CHMP3, SMIM19, TSKS,
TM2D1, FKBP2, ARL14EPL, NPAS3, FARSA, MTIF3, SOWAHD, NDUFS6, FCHSD2, UBL3, GEMIN8, ELMOD2, ASIC5, KLHDC7A, MFSD8, C3orf62, MOB2, PNKD, GTPBP3, IHH, VSX1, NIPA1, SGCA, IFFO1, ENO3,
SCAPER, CDX4, ZC3HC1, CENPL, KLHL6, FBLN7, VPS41, PAIP2B, PGAP4, BEST2, CDK2AP1, ERAL1, TMEM207, MAGEA11, WDR81, CCDC117, CHPF, NDUFA9, PIGB, PRCP, ERCC5, ALKBH6, TERB2, NUDT5, RPL37,
TMEM231, HTRA4, TRARG1, SAP30L, STAM, TTK, GPR143, ZNF444, CAPRIN1, EDEM3, LSG1, RPAIN, SIAH3, RABEPK, CSNK1G2, C5orf47, ZNF354B, PEDS1, PTCD2, USP33, CCDC198, E2F6, EXOC3L1, POC5, RAD1,
GULP1, ATP23, KCND1, BET1L, FES, ERMP1, CPVL, SDF2, ADAM9, GLRA4, VAMP8, THNSL1, SPINK5, KLHL40, MRPL46, SKP1, POLRMT, MRPL22, GZMH, GLRX, LSM4, INTS6L, SEC23IP, CCDC87, EID3,
SLCO2B1, RRN3, SIMC1, CASP14, HJURP, PRIMPOL, MMP13, PDRG1, CAPZA1, MRS2, BUD23, WASHC3, TPRA1, SGCD, UPK3BL1, ARHGAP15, MRPL47, RBAK, IL7, RNF113A, ARHGEF18, TIGD3, GPR18, BPIFC, MRPS2,
UFSP2, SLC10A3, SMIM1, PHLDA2, BORA, PAPPA, RWDD1, HPD, AARS1, VIRMA, LRP3, PWWP2B, ZNF519, MRPS10, HAGHL, TOMM34, TCAIM, DIPK1A, RNASEH2C, CPA2, PTPRCAP, NAP1L4, HOXC11, HEXIM2, LGI3,
GNE, NFATC2, FGD1, CCDC110, CHD6, ASAH2, TBC1D2, MARCHF5, YEATS2, EPRS1, TBC1D2B, DCAF15, ENAH, GLRB, GMPPA, UIMC1, DMRT3, ATP6V0E2, UBE2M, RFK, MARF1, GLB1L, HYCC1, MMP21, LIN54,
CFAP221, PHOSPHO1, LIPF, PTGES3, SLC9A7, USP48, RND1, CACNG2, SPATA31F1, MRE11, CNNM2, STPG3, SGCB, SPATA21, EIF4B, SVIP, TMX3, B9D1, MSANTD3, HMGXB4, ADAMTS17, NR2C2AP, OR4C3, VIPR2, EXOC2,
CCDC85B, MRPS35, ITGA9, PARP2, MSH2, PGS1, B3GALT5, GMNN, DTX2, PROP1, CREBL2, APLP1, SNIP1, VTA1, BCKDHB, SLC38A9, EDA2R, ADAMTS3, GPSM1, MRPL20

Low expression (336):
C16orf96, LCN10, FXYD1, NPFF, TMEM95, PCDHGA6, CIMIP6, OR52I2, PNLIPRP2, C1QTNF2, HK3, CD19, TBC1D21, EPOR, SLC25A35, SYTL4, TXNIP, MYOM3, FRMPD2, COL18A1, CSF2RA, LRRK2, FCER1G, RBBP8, RGMA,
FOS, RGL3, PRRC1, ZNF354A, NSMCE4A, OSBPL3, BTNL2, CD79A, TTLL6, TRPC7, SUCLG2, TMEM119, CDC6, PRR14, SPNS3, SMAD2, FER1L5, ASPN, CLDN4, SLC25A38, NFKBIL1, IFI44L, RTCB, TMEM168, FOXF2,
FANCC, UNC5D, HOXB1, GOLGA2, CCN1, TMEM164, VWA3A, SLC47A1, SMTNL2, COMMD3-BMI1, SLC35F4, OR4K2, LSR, CYYR1, OSGEP, SLC12A7, SLC66A2, CNTNAP3, SLC39A1, GLCE, UHRF1, GPR161, AQR, SERPINA7, PROX1,
FANCB, KDM6A, ACKR2, GZMA, SELENOV, LCN6, UBE2Z, CATSPERG, ARL4A, APOBEC4, EIF4EBP1, MRGPRX4, MAOB, CASP7, IL16, ICAM2, LURAP1, SMC1B, NEMP1, MCM3, PCDHGA7, ALOX12, TMEM237, KIRREL2, DNASE1L3,
RPP25, TRPC3, C8orf76, SLC26A11, TPD52, MYOD1, CRIP1, TOM1L1, F3, SMTN, IGFBP1, RGS8, PPRC1, PLA1A, RHOBTB2, FBXW4, SCN7A, CYP4F12, ZDHHC23, FAM217A, SH3YL1, ZNF641, IYD, CSHL1, IL10RB,
MSX1, SLCO2A1, PRSS57, SEMA3G, SLC1A3, CCL25, OSR1, LGR6, BPIFA3, GBP5, TMEM179B, RBFOX2, FSHR, PPIL6, FSD2, CYP7B1, SLC9A3, NOS3, MAJIN, COL8A1, PDZD11, PTCRA, C3orf52, FAM107A, TAF6,
GPX7, SAP30BP, DXO, FFAR3, STON1, SYT1, TRAF4, RIPOR2, SLC25A18, FAM181B, TDP1, CBY1, GPC6, SRSF9, ALDH6A1, OCIAD2, HM13, SOX4, AGMO, GPR142, HMGCR, LY6G6C, PCCA, LLGL2, UNK,
ACSS1, SLC9A5, CDH1, TCP11L2, RBM4B, FJX1, METTL22, SNX33, SH2D4B, AEBP1, SCARF1, LOC100129924, CEP57L1, KLF4, IFT56, WIZ, RTP2, MPZL3, CTSG, KLRB1, COL8A2, GASK1B, CES4A, STOML3, RAMP2,
GPR146, FBXL16, OR5J2, ZPLD1, LYG1, SEMA3B, TSPAN10, C10orf71, TOM1, GARIN1B, FERRY3, SLC14A2, SAR1A, CD300E, RAG1, SNRNP40, ZNF551, WIPF1, FANCL, HOXA9, GRM1, CPNE2, EMC2, NECAP2, C1QC,
LAMA4, C10orf53, SSR3, SH3BP2, GLDC, DNMT3L, NEURL2, OXCT1, BPIFB2, GATA3, GPR26, MPPED2, C11orf91, TXNDC2, SLC6A16, SLC2A13, CCR8, RBPMS, ZNF346, ZNF865, OR51D1, MAST3, ACSL4, ISX, MYO1E,
CLCN1, DTX3, SERGEF, SLC6A20, PIM1, HOOK1, OR1L6, UCMA, PDX1, RTL6, NDST1, FAT4, PRG2, BEX4, GPR15, SH3RF3, MYO9B, ABCB7, FCSK, SDC3, TEX55, C1QTNF3, TMEM38A, TRPV4, SLC1A5,
LOC102288414, TNFSF4, VSTM4, DUSP2, ARMC12, MARVELD1, NPAS2, C12orf57, XPO1, NEMP2, WDR64, CDC42EP4, USP2, TSNAX, HIPK2, MFSD11, C3AR1, EMX2, CASP2, MAP4K1, ANO2, RDH5, PCK2, KRI1, MDM4,
RBM39, ZBTB2, PSMG3, KCNG3, IVNS1ABP, CPNE5, HNRNPF, RNF2, ID2, MND1, ERG, ACTL7B, TFAP2D, DOCK5, LAX1, ACVR2A, ZNF275, MAD2L1, MCFD2, ULBP1, COL9A2, ZKSCAN5, AKR1C4, RASD2, SULT1C2,
NT5DC3, SLC46A2, ATG9B, ALG3, RASSF1, TBC1D16, CCBE1, CDH11, RCN3, PNOC, RFLNB
